sensory peripheral neuropathy
Xenopus tropicalis, Alliance of Genome Resources disease annotations

A neuropathy that involves damage to sensory nerves of the peripheral nervous system.

Identifier: DOID:2491
Synonyms: sensory neuropathy
Parent terms: is a polyneuropathy; is a neuropathy
Evidence codes: IEA electronic annotation

Associated genes (5):
- cct5 (chaperonin containing TCP1 subunit 5): implicated via orthology, IEA based on CCT5 (Dme)
- hars1 (histidyl-tRNA synthetase 1): implicated via orthology, IEA based on hars-1 (Cel)
- bace1 (beta-site APP-cleaving enzyme 1): marker via orthology, IEA based on Bace1 (Rno)
- cct7 (chaperonin containing TCP1 subunit 7): implicated via orthology, IEA based on CCT7 (Dme)
- hars2 (histidyl-tRNA synthetase 2): implicated via orthology, IEA based on hars-1 (Cel)
